Organism: Danio rerio
Source: Gene Ontology annotations
Aspect: biological process
Evidence codes: IEA electronic annotation

Genes annotated directly (1):
- cyp11a1.2 (cytochrome P450 family 11 subfamily A member 1, tandem duplicate 2): involved in, IEA

Further genes annotated to more specific terms (1):
cyp17a1

GO term: C21-steroid hormone metabolic process
The chemical reactions and pathways involving C21-steroid hormones, steroid compounds containing 21 carbons which function as hormones.
Identifier: GO:0008207
Synonyms: C21-steroid hormone metabolism
Parent terms: is a steroid metabolic process; is a hormone metabolic process
Child terms with annotated genes: C21-steroid hormone biosynthetic process (1); progesterone metabolic process (1)
